response to nickel cation
Candida albicans SC5314, Gene Ontology annotations

Any process that results in a change in state or activity of a cell or an organism (in terms of movement, secretion, enzyme production, gene expression, etc.) as a result of a nickel cation stimulus.

Identifier: GO:0010045
Synonyms: response to nickel
Parent terms: is a response to metal ion
Aspect: biological process
Evidence codes: IEA electronic annotation

Genes annotated directly (1):
- HIS5 (histidinol-phosphate transaminase): acts upstream of or within, IEA
